Curated Gene Ontology annotations of one organism
Evidence codes: ISS sequence or structural similarity

extracellular region (cellular component, GO:0005576)
- P86651 (Periviscerokinin-1): located in, ISS
- P86652 (Periviscerokinin-2): located in, ISS

Organism: Episcopomantis chalybea
